# ingression involved in gastrulation with mouth forming second

Organism: Mus musculus
Source: Gene Ontology annotations
Aspect: biological process
Evidence codes: IMP mutant phenotype

The migration of individual cells into the embryo involved in deuterostomic gastrulation.

Genes annotated directly (1):
- Crb2 (crumbs family member 2): involved in, IMP PMID:27870829

Identifier: GO:0055111
Parent terms: is a cell migration involved in gastrulation; part of gastrulation with mouth forming second
